# dTDP-glucose 4,6-dehydratase activity

Organism: Rattus norvegicus
Source: Gene Ontology annotations
Aspect: molecular function
Evidence codes: IBA biological aspect of ancestor; ISO sequence orthology

Catalysis of the reaction: dTDP-glucose = dTDP-4-dehydro-6-deoxy-alpha-D-glucose + H2O.

Genes annotated directly (1):
- Tgds (TDP-glucose 4,6-dehydratase): enables, IBA

Shown not to apply (1):
- Tgds : enables, ISO

Identifier: GO:0008460
Parent terms: is a hydro-lyase activity
